Transcription factor: Mef2a (myocyte enhancer factor 2A)
Species: Mus musculus
Database: TransmiR v3, ChIP-seq

Level 1: binding at a predicted promoter (43):
mmu-mir-7220, mmu-mir-7671, mmu-mir-21a, mmu-mir-1945, mmu-mir-1927, mmu-mir-6343, mmu-mir-5119, mmu-mir-26b, mmu-mir-7212, mmu-mir-762, mmu-let-7i, mmu-mir-7651, mmu-mir-7653, mmu-mir-155, mmu-mir-187, mmu-mir-7666, mmu-mir-688, mmu-mir-1191b, mmu-mir-719, mmu-mir-1948, mmu-mir-6974, mmu-mir-7119, mmu-mir-6961, mmu-mir-191, mmu-mir-6414,
mmu-mir-103-1, mmu-mir-6928, mmu-mir-7012, mmu-mir-706, mmu-mir-3105, mmu-mir-1932, mmu-mir-425, mmu-mir-12196, mmu-mir-6236, mmu-mir-6982, mmu-mir-129-2, mmu-mir-101c, mmu-mir-7237, mmu-mir-3084-1, mmu-mir-8119, mmu-mir-8100, mmu-mir-670, mmu-mir-684-2

Level 2: binding at a promoter supported by high-throughput data (26):
- mmu-mir-7046
- mmu-mir-7663
- mmu-mir-6957
- mmu-mir-8095
- mmu-mir-6898
- mmu-mir-6899
- mmu-mir-7042
- mmu-mir-6966
- mmu-mir-6913
- mmu-mir-1929
- mmu-mir-6958
- mmu-mir-6946
- mmu-mir-6952
- mmu-mir-6387
- mmu-mir-5619
- mmu-mir-8103
- mmu-mir-8101
- mmu-mir-186
- mmu-mir-6967-1
- mmu-mir-6907
- mmu-mir-7052
- mmu-mir-6979
- mmu-mir-423
- mmu-mir-6967-2
- mmu-mir-6905
- mmu-mir-5122
